Organism: Caenorhabditis elegans
Source: WormEnrichr library Phenotypes WormBase 2018
Set type: genes associated with a phenotype

Genes (19):
- gcy-22 (Receptor-type guanylate cyclase gcy-22)
- vab-3 (Paired box protein 6 homolog)
- lsy-6 (ncRNA)
- che-6 (Cyclic nucleotide-binding domain-containing protein)
- F26D11.17 (ncRNA)
- mec-1 (BPTI/Kunitz inhibitor domain-containing protein;CRE-MEC-1 protein;Papilin)
- mor-1
- che-7 (Innexin)
- mor-2
- gcy-14 (Receptor-type guanylate cyclase gcy-14)
- unc-7 (Innexin;Innexin unc-7)
- daf-10 (Intraflagellar transport protein 122 homolog)
- che-3 (Cytoplasmic dynein 2 heavy chain 1)
- che-1 (C2H2-type domain-containing protein;Transcription factor che-1)
- kvs-2 (BTB domain-containing protein)
- che-2 (WD_REPEATS_REGION domain-containing protein)
- mdss-1 (Recep_L_domain domain-containing protein)
- mec-2 (Band 7 domain-containing protein;Mechanosensory protein 2)
- daf-6 (SSD domain-containing protein)

Set: sodium chemotaxis defective WBPhenotype:0000247
